Set: RPMI8226 HAEMATOPOIETIC AND LYMPHOID TISSUE TenPx35
Species: Homo sapiens
Database: Enrichr library CCLE Proteomics 2020
Set type: proteins with high abundance in a cell line or tissue by mass spectrometry
Resource: https://portals.broadinstitute.org/ccle

Genes (963):
AAGAB, AARSD1, ABCB5, ABCF1, ABCF2, ABHD14B, ABHD3, ACAT1, ACBD4, ACBD6, ACD, ACTG1, ACTL8, ACY3, ACYP1, ADD2, ADGRB1, ADGRE2, ADGRE5, ADI1, ADNP, AFMID, AGAP2, AGGF1, AIF1,
AIF1L, AIMP1, AKAP11, ALG13, ALKBH5, ALKBH6, ALKBH8, AMT, ANGPTL3, ANKRD12, ANKRD16, ANKRD20A1, ANKRD39, ANKRD49, ANKS1A, ANKZF1, APOA4, APOO, APRT, ARAP2, ARFGAP2, ARGLU1, ARHGAP4, ARHGAP45, ARHGAP6,
ARID5A, ARIH1, ARPC5L, ARV1, ASF1B, ASPHD2, ASS1, ATF6B, ATG2B, ATG4A, ATP5F1D, ATP5IF1, ATP5PD, ATRX, ATXN7L1, AZGP1, B4GALT3, BACC1, BAG6, BANF1, BARD1, BCL2, BCL2L11, BCLAF1, BCOR,
BHMT, BIN2, BIRC5, BLM, BLNK, BLTP3A, BMF, BOLA2, BPNT1, BRAP, BRCA1, BRD10, BRD9, BRPF1, BUB1, BUB1B, BUD13, BUD23, C12orf57, C2CD3, C2orf76, C9orf78, CACTIN, CAMKK2, CAMSAP1,
CAPN15, CARD11, CARMIL1, CARMIL2, CASP10, CASP8AP2, CASP9, CBR3, CCDC124, CCDC86, CCDC88B, CCNB1, CCND2, CCNT1, CD2BP2, CD300A, CD320, CD38, CD4, CD7, CD74, CD83, CDC34, CDC6, CDCA5,
CDCA8, CDH19, CDIP1, CDK14, CDKAL1, CDKN1C, CDNF, CDON, CDYL, CENATAC, CENPM, CEP128, CEP152, CEP350, CEP63, CETN3, CFAP298, CFL1, CFLAR, CHCHD2, CHCHD4, CHERP, CHFR, CHTF18, CIRSR,
CKAP2, CLASP1, CLASRP, CLIC2, CLNS1A, CNBP, CNDP2, CNTNAP3, COA4, COA7, COBL, COL23A1, COMMD3, COMTD1, CORO1A, CORO6, CORO7, CPNE3, CPTP, CRAMP1, CREBBP, CRYBB1, CSTB, CTU1, CWC25,
CWC27, CYBB, CYTH1, CYTL1, DAPP1, DBF4, DCHS1, DDRGK1, DDX11, DDX51, DEK, DEMA1, DENND4A, DEPDC5, DEPTOR, DESI1, DHFR, DHFR2, DHX29, DHX36, DHX38, DIMT1, DMBT1, DNAJA1, DNAJA2,
DNAJB9, DNAJC12, DNAJC2, DNMT1, DOHH, DOP1B, DOT1L, DPF2, DPM3, DR1, DTL, DUS1L, DUSP11, DUSP22, DUT, E2F6, EAF1, EDC3, EDC4, EDEM1, EDF1, EEF1A1, EEF1A1P5, EEF1D, EEF2K,
EFCAB5, EFEMP2, EFNB3, EGFL7, EHBP1L1, EID1, EID2, EIF1AX, EIF1AY, EIF2A, EIF2D, EIF3A, EIF3G, EIF3I, EIF4E, ELL, ELMO1, ELOA, EMC9, EME1, ENKD1, ENTPD8, ENTR1, EOLA2, EPB41,
ERN1, ERP29, EVI2B, EZH2, F13A1, F2, F5, F9, FAM111B, FAM167A, FAM53B, FBXO42, FBXO5, FCER2, FCGR2A, FCHO1, FEM1A, FERRY3, FGD3, FH, FHIT, FIRRM, FKBP11, FKBP2, FKBPL,
FLAD1, FOXD3, FOXM1, FOXP2, FRMD3, FSIP2, FYRD1, GALK2, GAS2, GAS6, GAS7, GATD3, GCNT2, GCSAML, GEMIN5, GEMIN6, GEMIN7, GEMIN8, GEN1, GGCT, GGNBP2, GGT1, GLS2, GNL1, GNL3,
GPATCH11, GPATCH4, GPD1, GPRIN3, GSPT1, GTF2E1, GTF2F1, GTF3C2, GTSE1, GTSF1, HABP2, HAGHL, HAPLN3, HAVCR2, HBD, HDAC10, HDDC3, HEATR3, HECW1, HELB, HERPUD1, HGF, HIBCH, HIRIP3, HJURP,
HMMR, HOOK1, HOXB13, HOXC13, HROB, HSD17B10, HSP90AA4P, HSP90AB3P, HSPA5, HSPE1, HTATSF1, HTRA3, HYCC1, ICA1, ICAM3, IFI30, IGBP1, IGFBP3, IGLC2, IGLL5, IGSF10, IKZF1, IKZF3, IKZF4, IL10RB,
IL16, IL1R2, IL4I1, IMPDH1, IMPDH2, INAVA, INCENP, INPP4A, INTS13, IQGAP2, IREB2, IRF4, IRF5, ISCU, ISG20, ISG20L2, ISL2, ISOC2, ITGAM, ITGB7, ITPA, JCHAIN, JMJD4, JMJD8, JSRP1,
KAT6B, KCNQ5, KCTD12, KCTD16, KCTD5, KCTD8, KDM3A, KDM5A, KDM7A, KHDRBS1, KIAA0586, KIAA1328, KIF15, KIF21A, KIF21B, KLF1, KLF16, KLHL41, KNSTRN, KREMEN2, KXD1, LAPTM5, LARP1, LARP1B, LARP4B,
LAT, LAT2, LEMD3, LENG1, LENG8, LEO1, LGMN, LIG1, LIG3, LIN37, LPL, LPXN, LRFN1, LRRC58, LRRC59, LRRC7, LSG1, LSM3, LSM5, LSM7, LSP1, LUC7L2, LYPLA2, LYRM7, LYSMD3,
LZTFL1, MACIR, MACO1, MAEL, MAF, MAFK, MAGEB4, MANF, MAP2K1, MAP3K9, MAP4K2, MAPK13, MARF1, MASP1, MAST4, MBD2, MBD4, MBLAC1, MBNL1, MCEE, MCFD2, MCM10, MCM2, MCM6, MDC1,
MDM4, MEF2C, MEPCE, MESD, METTL1, METTL8, MICALL2, MINDY1, MIS18BP1, MLKL, MLLT1, MLLT6, MLXIP, MMP11, MND1, MNX1, MPHOSPH6, MPHOSPH8, MPI, MRE11, MRM1, MRPL30, MRPS18C, MRPS25, MRRF,
MS4A1, MSANTD2, MSL3, MSTO1, MTA2, MTCP1, MTFR2, MTG2, MTMR14, MTURN, MYDGF, MYG1, MYO5A, MYOM2, MZB1, NADK, NAF1, NAGPA, NAIF1, NAPG, NBN, NCAPH, NCF4, NCKAP1L, NCR3LG1,
NDUFAB1, NDUFAF2, NEK4, NELFE, NGLY1, NGRN, NIBAN3, NKAP, NKD2, NKTR, NME1, NMRK1, NOB1, NOL8, NOP10, NOPCHAP1, NPTXR, NR2C2AP, NSUN5, NSUN6, NTMT1, NUBP2, NUDT16, NUDT22, NUDT8,
NUFIP1, NUP153, NVL, OFD1, OGFOD1, OGFOD2, OGN, OGT, ORC2, OSER1, OTC, OTUD6B, OTULINL, P2RX7, PA2G4, PACS1, PACSIN1, PAGE1, PAK6, PALD1, PARD6A, PARK7, PARP1, PAXBP1, PCBP1,
PCBP2, PCBP3, PCDH12, PCDH18, PCF11, PCNA, PCOLCE2, PCP4, PCSK6, PDCL, PDE1A, PDE4A, PDE5A, PDGFA, PDIA2, PEBP1, PEX5L, PGBD3, PHF10, PHF19, PHF8, PHLPP1, PHPT1, PIAS1, PIM2,
PIN1, PIN4, PITX3, PKHD1L1, PLA2G4A, PLCL2, PLD4, PLEKHG1, PLEKHH3, PLG, PLK1, PMM2, PMS1, PMS2, POC5, POLD3, POLK, POLR1E, POLR1F, POLR3D, POLR3E, POLR3G, POM121, POP7, POT1,
POU2AF1, PPAN, PPCDC, PPFIBP2, PPIA, PPIB, PPIG, PPIH, PPM1H, PPP1CB, PPP1R8, PPP2R3B, PRDX4, PRDX5, PREB, PRG4, PRIM1, PRKCE, PRKCSH, PRKD1, PRKD2, PRMT2IP, PRPF3, PRR11, PRR15,
PRR15L, PRSS2, PRSS3, PSD4, PSMG3, PSMG4, PTGES3, PTK2B, PTRH1, PTTG1, PUS7L, PWP1, PXDC1, QTRT1, RAB30, RAB3IL1, RAB3IP, RAB9A, RAB9B, RABEPK, RABGAP1L, RAD18, RAPGEF1, RAPGEF4, RASAL1,
RASAL3, RASSF5, RBBP7, RBL1, RBM12, RBM28, RBM33, RCCD1, REPS2, RETN, REX1BD, REXO2, REXO4, RFC1, RFC2, RFESD, RFFL, RFX3, RFX7, RFXANK, RGS14, RHBDF2, RHOA, RHOJ, RIF1,
RILP, RIMS3, RING1, RIOK2, RLIM, RMI2, RNASE6, RNASEH1, RNF10, RNF111, RNF113A, RNF126, RNF166, RNF168, RPAP2, RPLP1, RPLP2, RPS12, RPS28, RPTN, RPUSD1, RPUSD3, RSRC1, RSRC2, RTEL1,
RTF2, RTN4RL2, RUBCN, RWDD2B, RXRG, SAP30BP, SART1, SCAND1, SCAPER, SCMH1, SDC1, SDHAF2, SEC11C, SENP6, SENP8, SESN1, SETD1B, SETDB1, SETX, SFR1, SGO1, SH2B2, SH2D3C, SH2D4A, SH3BP5,
SH3GLB2, SHANK1, SHANK2, SHCBP1, SHH, SIAH2, SIGLEC5, SIN3A, SKIC8, SLC15A1, SLC25A33, SLC38A5, SLC3A1, SLC7A6OS, SLIRP, SLTM, SLU7, SMAD1, SMAD5, SMAP2, SMARCC1, SMG7, SMIM12, SMN1, SMPD3,
SMTN, SMURF1, SNAPC2, SNAPC4, SNAPC5, SND1, SNIP1, SNRNP48, SNRPA1, SNRPB2, SNUPN, SNX15, SOX8, SPAST, SPATA2, SPEN, SPI1, SPIRE1, SPRYD3, SRCAP, SRM, SRP19, SRPX, SRRM1, SRRM2,
SRSF2, SS18L2, SSNA1, SSR4, SSU72, STAC3, STARD5, STEEP1, STIL, STK26, STK4, STRBP, STS, STUB1, STX11, STYXL2, SUB1, SUMF2, SURF2, SUZ12, SWSAP1, SYF2, SYNGAP1, SYNPO2L, SYTL1,
SYTL5, TACC2, TAPBPL, TATDN3, TBC1D13, TBCA, TBL1X, TBL1XR1, TCF4, TEDC1, TEDC2, TEN1, TENT5C, TFDP1, TFIP11, THAP11, THAP12, THBS4, THEMIS2, THRAP3, THSD1, TIMELESS, TIMM13, TIMM8B, TK1,
TKFC, TMA7, TMPO, TMT1A, TNFRSF10A, TNFRSF6B, TNFRSF8, TNK2, TNNT2, TOB1, TOMM34, TOP3A, TOPBP1, TOR1AIP2, TPD52, TRAK1, TRAPPC6A, TRDMT1, TRIAP1, TRIM37, TRMT112, TRPT1, TSEN2, TSEN54, TSLIG1,
TSPY10, TSTD1, TTC27, TTC4, TTF1, TTF2, TTLL4, TTN, TUBB2B, TULP4, TUT1, TXLNB, TXNDC5, TXNL1, TXNL4B, U2SURP, UBA1, UBA5, UBALD1, UBE2E1, UBE2E2, UBE2G2, UBE2J1, UBE2T, UBP1,
UBR3, UBR5, UCK2, UFM1, UQCRQ, USP1, USP16, USP20, USP3, USP36, USP8, UTP11, UVSSA, VCPKMT, VPS4A, VPS4B, VRK2, VRK3, VTN, VWA5B2, WAS, WDCP, WDHD1, WDR53, WDR74,
WDTC1, WIPF3, WIPI1, WNK2, WRAP73, XBP1, XRCC1, YJU2, YME1L1, YRDC, YTHDC1, ZBED4, ZBP1, ZBTB14, ZBTB21, ZBTB24, ZBTB25, ZBTB33, ZBTB38, ZBTB48, ZBTB7B, ZC3H13, ZC3H15, ZC3H3, ZDHHC23,
ZFAND5, ZFAND6, ZFC3H1, ZFP36L2, ZFP91, ZFYVE28, ZMAT5, ZMYND8, ZNF106, ZNF142, ZNF184, ZNF213, ZNF24, ZNF275, ZNF335, ZNF394, ZNF407, ZNF408, ZNF460, ZNF518A, ZNF580, ZNF592, ZNF598, ZNF600, ZNF616,
ZNF653, ZNF706, ZNF777, ZNF816, ZNF830, ZNF841, ZNHIT1, ZNHIT3, ZNRD2, ZNRF2, ZRANB2, ZSCAN20, ZUP1
